Set: cellular response to organic substance
Species: Homo sapiens
Database: Harmonizome dataset GO Biological Process Annotations 2015
Description: Any process that results in a change in state or activity of a cell (in terms of movement, secretion, enzyme production, gene expression, etc.) as a result of an organic substance stimulus. (Gene Ontology, GO_0071310)
Link: http://amigo.geneontology.org/amigo/term/GO:0071310
Set type: biological process

Genes (865):
AACS, AANAT, ABCA1, ABL1, ABL2, ACAP2, ACOD1, ACSL6, ACVR1, ACVR2A, ACVRL1, ADAM9, ADAMTS12, ADAMTS7, ADCY1, ADCY2, ADCY3, ADCY4, ADCY5, ADCY6, ADCY7, ADCY8, ADCY9, ADCYAP1, ADD1,
ADIPOQ, ADNP2, ADRA2A, AGTR2, AICDA, AIF1, AIM2, AKAP6, AKAP9, AKR1C1, AKR1C2, AKR1C3, AKR1C4, AKT1, AKT2, ALAD, ALDH1A2, ALOX12, ALOX15, ALPL, ANGPT2, ANKRD1, ANXA1, AOC1, APEX1,
APLP1, APOB, APOBEC1, APOC3, APOE, APRT, AQP1, AQP4, AQP8, AQP9, ARG1, ARHGEF2, ASNS, ASS1, ATP1A1, ATP1A2, ATP1A3, ATP2B4, ATXN3, ATXN3L, AVPR1A, AVPR1B, AVPR2, AXIN1, AXIN2,
AXL, BAD, BAG4, BCAR1, BCAS3, BCL2, BCL2L1, BDNF, BECN1, BGLAP, BLK, BLM, BMP2, BMP4, BRCA1, BRINP1, BRINP2, BRINP3, BTRC, C2CD5, CACNA1H, CACTIN, CAD, CALB1, CALCA,
CALCRL, CAMP, CAPN10, CAPN2, CASP1, CASP8, CASP9, CASQ2, CAT, CAV1, CCDC62, CCKAR, CCL2, CCL20, CCL3, CCL5, CCL7, CCNB1, CCR5, CCR7, CD14, CD180, CD36, CD40, CD44,
CD58, CD68, CD86, CDC73, CDH1, CDK9, CDKN1B, CEBPA, CEBPB, CEBPE, CER1, CERS1, CFTR, CGAS, CHEK1, CHI3L1, CHUK, CIB1, CLEC3B, CMA1, CMPK2, COL16A1, COL1A1, COL1A2, COL2A1,
COL3A1, COL4A1, COL4A2, COL5A2, COL6A1, CORO1A, CPB2, CPEB1, CPEB2, CPEB3, CPEB4, CPS1, CPT1A, CRH, CRHBP, CRHR1, CRHR2, CRIPTO, CSF1R, CSF2, CSF2RB, CSF3, CSK, CTNNA1, CTNNB1,
CTR9, CTSB, CTSH, CTSL, CTSS, CUX2, CX3CR1, CXCL10, CXCL16, CXCL8, CXCR4, CYBA, CYP11A1, CYP11B1, CYP11B2, CYP17A1, CYP1A1, CYP1B1, CYP26A1, CYP26B1, CYP7A1, DAB2, DAB2IP, DAPK1, DAPK3,
DCPS, DCSTAMP, DDC, DDIAS, DDX41, DENND4C, DGAT2, DIAPH1, DLL4, DLX5, DMTN, DNMT1, DNMT3A, DNMT3B, DPYSL3, DRD1, DRD5, DSTYK, DTYMK, DUSP1, DYNAP, E2F1, EDN1, EDNRB, EEF1A1,
EGFR, EGR1, EGR2, EGR3, EGR4, EHD1, EHD4, ELK1, EMD, ENPP1, EPB41L5, EPHA3, EPRS1, ERN1, ESR1, FASN, FBN1, FBXO32, FECH, FER, FEZ1, FFAR2, FFAR3, FFAR4, FGB,
FGR, FLT1, FLT3, FLT4, FOS, FOSB, FOSL2, FOXF1, FOXO1, FYN, FZD10, FZD4, FZD7, GABRA1, GABRB1, GABRB2, GABRB3, GABRG2, GAPDH, GAREM1, GAS1, GAS2L1, GAS6, GATA1, GATA3,
GATA4, GATA5, GATA6, GBA1, GBP2, GBP5, GBP6, GCG, GCGR, GCK, GCM2, GDF2, GFI1, GFPT1, GHR, GHRHR, GHSR, GJB6, GLI2, GLP1R, GLP2R, GNB1, GNB2, GNB3, GNB4,
GNG10, GNG11, GNG12, GNG13, GNG2, GNG3, GNG4, GNG5, GNG7, GNG8, GNRHR, GOT1, GPD1, GPER1, GPLD1, GPR173, GPR22, GRIK5, GSK3A, GSK3B, GSTM2, GSTP1, H2AZ1, HAS1, HAS2,
HAX1, HCK, HCN1, HCN2, HCN3, HCN4, HCRTR1, HCRTR2, HDAC5, HDAC6, HDAC9, HEY1, HEYL, HGF, HIF1A, HLA-DPA1, HMGB2, HMGCS1, HOXA1, HOXA2, HRH1, HSP90AB1, HSP90B1, HSPA5, HSPB1,
HTR1B, HTR3A, HTRA2, HYAL1, HYAL2, HYAL3, IBSP, ICAM1, IFIT1, IFIT2, IFIT3, IFNB1, IFNG, IGFBP2, IGFBP5, IGFBP7, IKBKB, IL10, IL12B, IL12RB1, IL13, IL15, IL17A, IL18, IL18BP,
IL1B, IL1RN, IL24, IL3RA, IL6, IMPDH2, INHBA, INHBB, INPP5K, INSR, IPO5, IQGAP1, IQGAP3, IRF1, IRF3, IRF8, IRS1, IRS2, ISL1, ITGA2, ITGA6, ITGB1, ITGB1BP1, ITPR2, JUN,
JUNB, JUND, JUP, KAT2B, KAT5, KCNE1, KCNJ11, KCNK4, KCNQ1, KDR, KEAP1, KIDINS220, KIT, KLF1, KLF10, KLF11, KLF15, KLF2, KLF3, KLF4, KLF5, KLF9, KMT2E, KRT13, LAMTOR1,
LAMTOR2, LAMTOR3, LAMTOR4, LAMTOR5, LBP, LCK, LCN2, LEF1, LEP, LGALS1, LHCGR, LHX1, LILRB1, LIMS1, LITAF, LMO2, LPIN1, LRP6, LRP8, LRRK2, LTK, LYN, MAGI2, MAP2, MAP2K4,
MAP2K5, MAP2K6, MAP2K7, MAPK1, MAPK14, MAPK7, MAPK8, MAPK9, MAPKAPK2, MAS1, MAVS, MAX, MCM2, MCM7, MDM2, MED1, MEF2C, MGARP, MGMT, MICALL1, MLC1, MLXIPL, MME, MMP2, MMP3,
MRC1, MSR1, MSTN, MSX1, MSX2, MT1G, MT1X, MT2A, MTUS1, MUL1, MYB, MYDGF, MYLK3, MYO5A, MYOCD, MYOD1, MYOG, NCF2, NCOA1, NCOA2, NCOA3, NDOR1, NDUFA13, NEURL1, NEUROD1,
NFE2L2, NFIL3, NFKB1, NFKBIB, NFKBIL1, NKX3-1, NKX6-1, NLRP12, NLRP3, NOD2, NOG, NOS1, NOS2, NOTCH1, NOX4, NPC1, NPFFR1, NPFFR2, NPNT, NPR2, NPTX1, NR1D1, NR1H3, NR1H4, NR3C1,
NR4A1, NRP1, NSMF, NTRK1, NTRK2, NTRK3, OCSTAMP, OGT, OPRD1, OPRM1, OR51E2, OSBPL7, OSR1, OXTR, P2RX4, P2RY11, PACRG, PAF1, PAK1, PARK7, PARP1, PAX2, PAX6, PAX8, PAX9,
PCK2, PCSK9, PDCD5, PDE1B, PDE2A, PDE3A, PDE3B, PDE4B, PDE4D, PDGFB, PDGFC, PDGFD, PDGFRA, PDGFRB, PDK3, PDK4, PDPK1, PDXP, PELP1, PFN1, PGF, PHB1, PHC1, PHOX2B, PID1,
PIK3R1, PIK3R2, PKLR, PLA2G1B, PLA2G4F, PLAT, PLCG1, PLK5, PLOD3, PLSCR3, PLSCR4, PML, PNPT1, POR, POU3F2, PPARG, PPARGC1A, PPAT, PPP1R9B, PPP3CA, PRKAA1, PRKACA, PRKACB, PRKACG, PRKAR1A,
PRKAR1B, PRKAR2A, PRKAR2B, PRKCA, PRKCB, PRKCE, PRKCI, PRKD1, PRKD2, PRKDC, PRKN, PSAP, PTCH1, PTGDR, PTGER2, PTGFR, PTGIS, PTGS2, PTK2B, PTK6, PTK7, PYCARD, QRFPR, RAB10, RAB12,
RAB13, RAB31, RAB35, RAB8A, RAB8B, RACK1, RAD51, RAE1, RALB, RAMP2, RAMP3, RAP1A, RAP1B, RAPGEF1, RAPGEF2, RAPGEF3, RARA, RARG, RBMX, RELA, REST, RET, RHBDD1, RHOQ, RIPK1,
RIPK2, ROBO2, RORA, RORC, RPL13A, RPL3, RPS6KA2, RPS6KB1, RPTOR, RRAGA, RRAGB, RRAGC, RRAGD, RUNX1, RUNX2, RUVBL2, RXRB, RYR1, RYR2, RYR3, SATB2, SCX, SELENOS, SELPLG, SERPINB9,
SERPINE1, SERPINF1, SETX, SFRP1, SGMS1, SH3BP4, SHPK, SIGLEC15, SIK2, SIN3A, SIRT1, SIRT2, SLC11A2, SLC16A1, SLC25A33, SLC26A3, SLC26A6, SLC29A1, SLC2A4, SLC2A5, SLC34A1, SLC38A9, SLC5A5, SLC6A4, SLC8A1,
SLC8A3, SLC9A1, SLIT2, SLIT3, SMAD1, SMAD5, SMAD7, SMAD9, SMO, SMPD4, SMYD3, SNAI2, SNCA, SNW1, SOCS1, SOCS2, SOD1, SOD2, SORBS1, SOST, SOX4, SOX5, SOX6, SOX9, SPARC,
SPHK1, SPIDR, SPON2, SRC, SREBF1, SRF, SSH1, SSTR1, SSTR2, SSTR3, SSTR4, SSTR5, ST3GAL6, STAR, STAT1, STAT3, STAT5A, STAT5B, STC1, STING1, STK16, STMN2, STRA8, STUB1, SYNCRIP,
SYP, TBC1D4, TBX1, TBX21, TCF7, TESC, TFAP4, TGFB1, TGFBR1, TH, THBS1, TIMP2, TIMP3, TIPARP, TJP1, TLR2, TLR3, TLR4, TLR5, TMEM100, TMF1, TNC, TNF, TNFAIP3, TNFRSF1A,
TNFRSF1B, TNFRSF21, TNFSF4, TNIP2, TNIP3, TNMD, TP53INP1, TPR, TRAF6, TRAF7, TREM2, TREX1, TRIB3, TRIM24, TRIM63, TRPV1, TSPO, TUBA1B, TWF2, TWIST1, UBE2B, UBE2L3, UBE2W, UBR1, UBR2,
UCN2, UCP2, UCP3, UGT1A1, UGT1A10, UGT1A3, UGT1A4, UGT1A5, UGT1A6, UGT1A7, UGT1A8, UGT1A9, UGT2A3, UGT2B10, UGT2B11, UGT2B15, UGT2B17, UGT2B28, UGT2B4, UGT2B7, UGT3A1, UGT3A2, UGT8, UMODL1, URI1,
UROS, USF1, VAMP2, VCAM1, VEGFA, VIL1, WBP2, WDTC1, WNT1, WNT10A, WNT10B, WNT11, WNT2, WNT3, WNT3A, WNT4, WNT5A, WNT5B, WNT6, WNT7A, WNT7B, WNT8B, WNT9A, WNT9B, WT1,
WWOX, XBP1, XCL1, XRCC5, YBX3, YES1, YWHAG, ZC3H12A, ZEB1, ZFAND6, ZNF16, ZNF236, ZNF35, ZNF703, ZPR1
